# increased protein phosphorylation during cellular response to brefeldin A

Organism: Schizosaccharomyces pombe
Source: PomBase single-locus phenotype annotations

A cellular process phenotype observed in the vegetative growth phase of the life cycle in which the phosphorylation of one or more specific proteins, or of specific protein sites, occurs to a greater extent than normal during a cellular response to brefeldin A.

Genes whose perturbation gives this phenotype (1):
- ppk32 (serine/threonine protein kinase Ppk32): ppk32delta (deletion, Western blot assay) PMID:27191590

Identifier: FYPO:0005548
Synonyms: increased protein phosphorylation during cellular response to brefeldin A during vegetative growth
Parent terms: is a increased protein phosphorylation during vegetative growth
